GO0050872 white fat cell differentiation
Mus musculus, miEAA, miRWalk GO mature

microRNAs (15):
mmu-miR-124-3p, mmu-miR-15a-5p, mmu-miR-181a-5p, mmu-miR-195a-5p, mmu-miR-199a-5p, mmu-miR-223-3p, mmu-miR-27a-3p, mmu-miR-297a-5p, mmu-miR-31-5p, mmu-miR-34a-5p, mmu-miR-449a-5p, mmu-miR-541-5p, mmu-miR-7b-5p, mmu-miR-9-5p, mmu-miR-93-5p
